mitochondrial respiratory chain complex iii
Homo sapiens, Harmonizome dataset GO Cellular Component Annotations 2015

A protein complex located in the mitochondrial inner membrane that forms part of the mitochondrial respiratory chain. Contains about 10 polypeptide subunits including four redox centers: cytochrome b/b6, cytochrome c1 and an 2Fe-2S cluster. Catalyzes the oxidation of ubiquinol by oxidized cytochrome c1. (Gene Ontology, GO_0005750)

Link: http://amigo.geneontology.org/amigo/term/GO:0005750
Set type: cellular component

Genes (7):
- UQCRFS1 (ubiquinol-cytochrome c reductase, Rieske iron-sulfur polypeptide 1)
- UQCRB (ubiquinol-cytochrome c reductase binding protein)
- UQCR10 (ubiquinol-cytochrome c reductase, complex III subunit X)
- UQCRC2 (ubiquinol-cytochrome c reductase core protein 2)
- BCS1L (BCS1 ubiquinol-cytochrome c reductase complex chaperone)
- UQCRC1 (ubiquinol-cytochrome c reductase core protein 1)
- MT-CYB (mitochondrially encoded cytochrome b)
